right bundle branch block
Homo sapiens, Rat Genome Database disease ontology annotations

Identifier: DOID:13209
Synonyms: right bundle branch blocks; right bundle branch block with left posterior fascicular block
Parent terms: is a heart conduction disease; is a Bundle-Branch Block
Evidence codes: IAGP association of genotype and phenotype

Genes annotated directly (3):
- SCN5A (sodium voltage-gated channel alpha subunit 5): IAGP from ClinVar PMID:20129283
- KDM5B (lysine demethylase 5B): IAGP from ClinVar
- SNRNP200 (small nuclear ribonucleoprotein U5 subunit 200): IAGP from ClinVar
